Organism: Rattus norvegicus
Source: Rat Genome Database disease ontology annotations
Evidence codes: ISO sequence orthology

Genes annotated directly (1):
- Prok2 (prokineticin 2): ISO from OMIM; ISO from ClinVar PMID:16199547

Disease: hypogonadotropic hypogonadism 4 with or without anosmia
A hypogonadotropic hypogonadism that has material basis in heterozygous mutation in the prokineticin-2 gene (PROK2) on chromosome 3p13, sometimes in association with mutation in another gene.
Identifier: DOID:0090077
Synonyms: HH4; Kallmann syndrome 4; PROK2-RELATED CONDITION
Parent terms: is a autosomal dominant disease; is a Kallmann syndrome
